Organism: Homo sapiens
Source: Harmonizome dataset DepMap CRISPR Gene Dependency
Set type: cell line
Association: gene-cell line associations by sensitivity of cell line to gene knockdown
Measurement: relative cell proliferation

Genes (576):
DCAF12L1, R3HCC1, NALF2, SPA17, ATCAY, ABHD1, PLEKHA5, VASH1, CHLSN, RNF111, HOXD1, TRAM2, LRRC74A, SULF2, ZNF655, AGTRAP, SUB1, FBXL18, ZNF343, NAB1, MIMS2, ISM1, LVRN, STIM2, KRT37,
FANCG, IL36R, OR6V1, ATP13A2, ALPL, LTA, HS3ST4, CFAP65, HS2ST1, FAM110B, CIC, FBXW4, RSBN1L, CSF2, FUT3, PDZD11, ZNF700, CA12, TRIM69, TNFRSF11A, PPP1R18, MAGEA6, NUDT11, HIVEP3, TNFSF12,
C1QL1, NUDT10, KRT6C, PHACTR4, MAP2K7, PDGFRB, CDK20, HORMAD1, NTNG2, FOXN1, CALCB, ABCD1, SPMIP6, ZFYVE19, SLC13A1, TCL1B, PGM5, UBN1, NCKIPSD, TEX30, TMEM54, NBPF3, GAP43, INSIG2, RNF135,
PLCG1, DENND4B, IRS1, PPM1H, TNFRSF19, FANCC, TSPO, BTBD3, GLI2, LONRF2, SORCS3, CD74, HBZ, KHDC1L, CARD10, SCN4A, TENT4B, VTA1, MAP3K4, TMEM184A, TM2D3, KLHL36, KLF13, ERI3, LRFN4,
RSRC1, RHD, PLIN3, XPNPEP3, PHLDB2, SYCP3, MVP, DUSP19, CYP2J2, LRRC4B, PRDX1, HNRNPDL, DRG2, EZH2, SRSF5, ARL6IP5, MGAT5, RETNLB, NSG1, PDLIM1, TEX26, ATP12A, SEMA4C, VKORC1L1, DIPK2A,
LMOD1, OR5F1, B3GLCT, LNX2, TMSB4X, OSGIN2, CYP4F11, RCN2, PIGN, SAFB, ARGFX, TBX6, KLF1, OR7C1, TMEM8B, GDF6, KDELR2, ZP2, NPTXR, ADRA1A, GSPT2, AEBP1, COA4, PAK1, AVPI1,
DACT2, TTC9C, BCL10, LMNB1, NFAM1, SWSAP1, FAM178B, CHRNA1, SPRR4, CDS1, PHF10, ABI3, DPPA2, DMRTB1, TDRD6, INIP, THUMPD1, SDCBP, DDB2, IGLL5, IFNL1, AGO1, RIMKLA, DNAAF5, KLF10,
MED16, SECISBP2, TMEM182, DEPP1, DNTT, STIP1, MTERF3, TAF15, RHOT1, SERTAD3, TNIP2, UBE3D, HACL2, CADM3, C9orf153, KHDC3L, CREG2, OR10K2, GORAB, ING2, ZHX2, USB1, PIGW, BARHL1, ZBTB33,
GPER1, MPLKIP, OR2D2, OGFR, BCAP31, DBI, SLC44A2, CARD8, CIMIP1, RIN1, MAL, RASL11A, HSPA4, RIC8A, ZNRF4, B3GAT3, MPP3, TM2D2, SRSF12, MIEN1, SLFN5, BOC, ARFGEF2, NEK4, ITGA1,
PIGV, ZFAND3, COMMD8, CALN1, PRAMEF2, PROX2, AKAP8, PVR, BORCS6, HMOX1, REXO2, EFCAB11, SEC11C, BCKDHA, PEX11B, RPRD1A, AFDN, ARL6IP6, COL7A1, MCPH1, GCSAM, PRKAR2B, CCDC17, EXT1, CFAP97D1,
MAST3, LMOD2, PARN, SSX5, ZNF114, LUZP1, OVOL1, MAPK14, ESD, PKDREJ, CSK, KRT80, AQP2, BMP15, RAB13, PIGO, RHOT2, PHF23, ZNF317, LRRC58, GNG3, GDF15, CCR6, ZMYM5, TRAPPC6A,
MATK, RHBDL3, DHX58, NPFF, CDCP2, CPT1A, SLC51B, IER3, NAF1, RNF11, REST, CATSPERD, OR6C1, B4GALT2, ALPK2, CNNM4, XPO7, C6orf15, SIRT7, FGL2, SLMAP, CLEC4A, GPRIN2, TMEM202, CISD3,
FLRT2, OPA3, SLC67A2, PRR32, UBE2K, PKIB, STAG1, HOXA10, NCF1, SCMH1, GPR84, YIPF5, FOSL2, MYT1L, HILPDA, CAGE1, FAM199X, OTUB1, PNLDC1, OR2F2, EXT2, PLAAT5, NXNL2, SDC3, NPEPL1,
FGF9, CENPF, MINDY2, DSC3, IDNK, EED, ZNF266, UNC5D, OR6C6, REXO5, CA1, ASCL4, SLFNL1, PSMB10, TIMMDC1, BANK1, PSENEN, ADAMTSL5, FAM89B, ZNF780B, SLC35B2, XRCC4, C1orf122, B3GAT2, FHIP2A,
MYO1C, PPM1D, LASP1, SCP2, SAAL1, FIRRM, KRT222, DRG1, ZG16, MERTK, CLCN6, JUN, CXorf58, TULP1, TBC1D24, SAMD4A, PTCRA, CLHC1, FANCL, SLC9A1, HNRNPF, EVA1A, HTATIP2, TANK, CMBL,
ANTXR1, PUM1, ANKRD39, NAA80, H4C2, NFATC3, NDUFA5, MPHOSPH8, CTSS, GANAB, B3GALT6, CUTA, ARF5, ZNF648, CDV3, INPP5A, MED25, ADPRS, FAHD2B, SSR4, RAPGEF4, HLA-F, KPNA6, OTUD5, RDM1,
M6PR, RAD54L2, MBIP, DOLPP1, NT5C3B, ZNF404, RAPGEF1, OR2H1, HOXC10, C1QTNF9B, FANCA, GGNBP2, FAAP24, NLGN2, ZNF543, C7orf33, NECTIN2, CBY1, SNX15, OR10A7, SCAF4, ZNF200, SGCG, LRRC1, TMEM229A,
FAM217B, MST1R, TJP1, IL40, SEC14L3, COL5A2, DOLK, STT3A, MMD2, TRIM72, ELMOD3, EEF1AKMT1, EPS8L1, ATPAF2, FGFR1OP2, SRRM5, THRSP, ELK1, ARMC10, ZDHHC9, AP3B2, DMC1, FANCE, CLPSL2, NEK1,
SLC17A9, CEP152, PXT1, APBB2, MTX2, TRNP1, FANCM, KCNIP3, LARGE1, HP1BP3, PYGL, GPR146, NQO1, HNRNPLL, NEURL2, PSTPIP2, BICRAL, DOK6, CDH2, USP30, ARPC2, SPAST, RPRML, DPY19L4, SHISA4,
C8orf34, ELF4, CIP2A, ZDHHC20, ASCC3, ASL, PTAFR, PRR14, FEM1B, ANKS6, NSUN3, OR5B17, CATSPERG, CWF19L1, TMEM101, VKORC1, ZAR1L, DNAAF8, SRGAP1, SURF2, CSTB, TENM1, SPRED3, NSUN7, FKBPL,
KLC3, PYM1, PPP2R2A, TBL2, CD28, OR51G2, DDI1, JRKL, TP53TG5, KLRB1, KCNH6, ZNF235, CTSO, HEATR9, IGF1R, FLG, STARD10, YTHDF2, ASB15, TMEM38B, PDCL, C1orf56, PRSS37, TUBA3C, HSPB9,
DNAJC10, HEXIM1, SSTR5, TINAGL1, TRMT61B, PPP2R5E, LYPD6B, ATOH1, MDP1, MPND, GALR2, YAP1, PIGT, NRXN3, RAPH1, LARP4, SLC43A1, TPD52, GNA13, EPN2, ASB8, LRRC8E, DOC2A, TRIM49D1, SPACA7,
FHIT, MIPEP, THRAP3, TBC1D30, PPIG, NR1D1, PRKACG, EXD3, EXTL3, CSPP1, DNAH12, TSNAXIP1, SLCO1B1, AQP8, SPICE1, NAA11, TMEM150C, TMEM50A, BLTP3A, PIGS, NFIC, NUDT2, MT3, CCR10, NRDC,
CABP4

Gene set: U2OS
Link: https://depmap.org/portal/cell_line/ACH-000364
